regulation of intrinsic apoptotic signaling pathway by p53 class mediator (GO:1902253)
Mus musculus, miEAA, GO Annotations indirect mature

microRNAs (1):
- mmu-miR-138-5p
